17284527-Table3
Homo sapiens, Harmonizome dataset GeneSigDB Published Gene Signatures

Study: PMID:17284527
Link: http://genesigdb.org/genesigdb/signaturedetail.jsp?signatureId=17284527-Table3
Set type: PubMedID
Association: gene-PubMedID associations by PubMedID of publication reporting gene signature
Measurement: association by data aggregation

Genes (26):
ADAR, ANKIB1, CCR7, CD47, ELF2, HOXA7, ID2, IFI44, IFI44L, IFIT2, IFIT3, KMT2C, MYLIP, POU2F1, SP100, SP110, SP4, TAF1, TFAP2A, TRERF1, TRIM25, TRIM38, TRIM52, USP8, ZNF12,
ZNF148
